# embryonic/larval dorsal tracheal anastomosis

Organism: Drosophila melanogaster
Source: Alliance of Genome Resources curated wild-type expression

Tracheal node that connects the left and right dorsal branches of an embryonic/larval tracheal metamere. Forms during stage 16.

Genes expressed here (1):
- heca (headcase): (embryonic stage, immunohistochemistry) PMID:9531534

Identifier: FBbt:00000276
Synonyms: larval dorsal anastomosis
Parent terms: is a embryonic/larval tracheal section; is a tracheal node
